NR3C1 (Homo sapiens): relations recorded in curated interaction databases (part 1 of 2)

NR3C1 interacts with AAAS (BioGRID) [PMID 31182584]; AAMP (BioGRID) [PMID 31182584]; AASS (BioGRID) [PMID 31182584]; AATF (BioGRID) [PMID 31182584]; ABCA4 (BioGRID) [PMID 31182584]; ABCC1 (BioGRID) [PMID 27803151]; ABCC3 (BioGRID) [PMID 31182584]; ABCC6 (BioGRID) [PMID 31182584]; ABCE1 (BioGRID) [PMID 31182584]; ABTB3 (BioGRID) [PMID 31182584]; ACACB (BioGRID) [PMID 31182584]; ACAD11 (BioGRID) [PMID 31182584]; ACADSB (BioGRID) [PMID 31182584, 35124280]; ACADVL (BioGRID) [PMID 35124280]; ACOT8 (BioGRID) [PMID 31182584]; ACP1 (IntAct) [PMID 20195357]; ACSL1 (BioGRID) [PMID 35124280]; ACSL3 (BioGRID) [PMID 35124280]; ACSL4 (BioGRID) [PMID 31182584, 35124280]; ACSS3 (BioGRID) [PMID 31182584]; ACTG1 (BioGRID) [PMID 35124280]; ADA (BioGRID/HPRD) [PMID 9154805]; ADAM30 (BioGRID) [PMID 31182584]; ADAMTS6 (BioGRID) [PMID 31182584]; ADCK2 (BioGRID) [PMID 31182584].
NR3C1 interacts with ADCY2 (BioGRID) [PMID 31182584]; AGK (BioGRID) [PMID 31182584]; AHNAK2 (BioGRID) [PMID 31182584]; AIMP1 (BioGRID) [PMID 31182584]; AKR7A2 (BioGRID) [PMID 31182584]; AKT1 (IntAct/HPRD) [PMID 16888650, 24291004]; ALDH18A1 (BioGRID) [PMID 28611094, 35124280]; ALDH1B1 (BioGRID) [PMID 35124280]; ALDH5A1 (IntAct) [PMID 20195357]; ALG11 (BioGRID) [PMID 31182584]; ALX1 (BioGRID) [PMID 31182584]; AMPD1 (BioGRID) [PMID 31182584]; ANKFY1 (BioGRID) [PMID 31182584]; ANKRD17 (BioGRID) [PMID 31182584]; ANKRD36B (BioGRID) [PMID 31182584]; ANKRD52 (BioGRID) [PMID 31182584]; ANLN (IntAct/BioGRID) [PMID 26496610]; ANP32A (IntAct) [PMID 20195357]; ANXA6 (BioGRID) [PMID 31182584]; AP1B1 (BioGRID) [PMID 31182584]; AP3B1 (BioGRID) [PMID 31182584]; AP3M1 (BioGRID) [PMID 31182584]; APBB1 (BioGRID) [PMID 31182584]; APMAP (BioGRID) [PMID 35124280]; APOA1 (BioGRID) [PMID 35124280].
NR3C1 interacts with APOL3 (BioGRID) [PMID 31182584]; APOL6 (BioGRID) [PMID 31182584]; AR (HPRD) [PMID 9162033]; ARF6 (BioGRID) [PMID 34079125]; ARHGAP26 (BioGRID) [PMID 31182584]; ARHGAP32 (BioGRID) [PMID 31182584]; ARHGAP45 (BioGRID) [PMID 31182584]; ARHGEF2 (BioGRID) [PMID 31182584]; ARID1A (BioGRID) [PMID 28611094, 31182584]; ARID1B (BioGRID) [PMID 28611094, 31182584]; ARID2 (BioGRID) [PMID 31182584]; ARID3B (BioGRID) [PMID 28611094, 31182584]; ARID4B (BioGRID) [PMID 31182584]; ARID5B (BioGRID) [PMID 31182584]; ARL8A (BioGRID) [PMID 31182584]; ARMT1 (BioGRID) [PMID 31182584]; ARPC5 (BioGRID) [PMID 10508170]; ARRB1 (BioGRID) [PMID 31167788]; ARVCF (BioGRID) [PMID 31182584]; ASH2L (BioGRID) [PMID 31182584]; ASXL1 (IntAct) [PMID 16606617]; ASXL3 (BioGRID) [PMID 31182584]; ATAD3A (BioGRID) [PMID 34610959]; ATAD3B (BioGRID) [PMID 31182584]; ATAD5 (BioGRID) [PMID 31182584].
NR3C1 interacts with ATF3 (BioGRID) [PMID 31182584]; ATG14 (BioGRID) [PMID 31182584]; ATG16L1 (BioGRID) [PMID 30196744]; ATP13A4 (BioGRID) [PMID 31182584]; ATP1A1 (BioGRID) [PMID 35124280]; ATP1B1 (IntAct) [PMID 20195357]; ATP2B1 (BioGRID) [PMID 31182584]; ATP2B3 (BioGRID) [PMID 31182584]; ATP5F1A (BioGRID) [PMID 35124280]; ATP5F1B (BioGRID) [PMID 35124280]; ATP5F1D (BioGRID) [PMID 31182584]; ATP5MF (BioGRID) [PMID 31182584]; ATP5PD (BioGRID) [PMID 31182584]; ATXN7 (BioGRID) [PMID 31182584]; AUP1 (BioGRID) [PMID 31182584]; AXL (BioGRID) [PMID 31182584]; AZIN2 (BioGRID) [PMID 31182584]; BABAM2 (BioGRID) [PMID 31182584]; BAG1 (BioGRID/HPRD) [PMID 9603979, 11101523, 23493285]; BAG2 (BioGRID) [PMID 33961781]; BAP1 (BioGRID) [PMID 35446349]; BARD1 (BioGRID) [PMID 31182584]; BBS7 (BioGRID) [PMID 31182584]; BCAM (BioGRID) [PMID 35124280]; BCL2 (BioGRID) [PMID 35124280].
NR3C1 interacts with BCL9 (BioGRID) [PMID 31182584]; BCOR (BioGRID) [PMID 28611094, 31182584]; BCORL1 (BioGRID) [PMID 31182584]; BMAL1 (BioGRID) [PMID 31182584]; BNIP3 (BioGRID) [PMID 31182584]; BRCC3 (BioGRID) [PMID 22863883]; BSG (BioGRID) [PMID 35124280]; BSN (BioGRID) [PMID 31182584]; BUD31 (BioGRID) [PMID 31182584]; C17orf75 (BioGRID) [PMID 31182584]; C1GALT1C1 (BioGRID) [PMID 31182584]; C1orf94 (BioGRID) [PMID 27803151]; C3 (BioGRID) [PMID 35124280]; C5 (BioGRID) [PMID 31182584]; CADM1 (BioGRID) [PMID 31182584]; CALM2 (IntAct) [PMID 20195357]; CALML5 (BioGRID) [PMID 31182584]; CALR (BioGRID) [PMID 8107808]; CALU (BioGRID) [PMID 31182584]; CAMK2B (BioGRID) [PMID 33961781]; CAMK2D (BioGRID) [PMID 33961781]; CAMK2G (BioGRID) [PMID 31182584, 33961781]; CANX (BioGRID) [PMID 35124280]; CASP8AP2 (BioGRID) [PMID 14978255]; CASZ1 (BioGRID) [PMID 31182584].
NR3C1 interacts with CAV1 (IntAct) [PMID 23339905]; CAVIN2 (BioGRID) [PMID 31182584]; CBL (BioGRID) [PMID 31182584]; CCDC102B (BioGRID) [PMID 31182584]; CCDC47 (BioGRID) [PMID 31182584]; CCDC59 (BioGRID) [PMID 31182584]; CCDC6 (BioGRID) [PMID 22863883]; CCDC85A (BioGRID) [PMID 31182584]; CCL1 (IntAct) [PMID 33179750]; CCT8L2 (BioGRID) [PMID 33961781]; CD2AP (BioGRID) [PMID 22863883]; CD3D (IntAct) [PMID 16888650]; CD3G (BioGRID) [PMID 16888650]; CD4 (IntAct/BioGRID/HPRD) [PMID 16888650]; CDH17 (BioGRID) [PMID 31182584]; CDIPT (BioGRID) [PMID 31182584]; CDK5RAP2 (BioGRID) [PMID 31182584]; CDS2 (BioGRID) [PMID 31182584]; CDY1 (BioGRID) [PMID 31182584]; CDY1B (BioGRID) [PMID 31182584]; CEBPA (BioGRID/HPRD) [PMID 9817600, 11818365]; CEBPB (IntAct/BioGRID/HPRD) [PMID 9817600, 25202013]; CENPB (IntAct/BioGRID) [PMID 20195357]; CENPJ (BioGRID) [PMID 31182584]; CENPV (BioGRID) [PMID 28611094, 31182584].
NR3C1 interacts with CEP295 (BioGRID) [PMID 31182584]; CEP350 (BioGRID) [PMID 31182584]; CEP43 (IntAct/BioGRID) [PMID 26638075]; CEP72 (BioGRID) [PMID 31182584]; CERK (IntAct/BioGRID) [PMID 26496610]; CFAP263 (BioGRID) [PMID 31182584]; CHCHD3 (BioGRID) [PMID 31182584]; CHD2 (BioGRID) [PMID 31182584]; CHD6 (BioGRID) [PMID 31182584]; CHD7 (BioGRID) [PMID 31182584]; CHD9 (HPRD) [PMID 16523501]; CIC (BioGRID) [PMID 31182584]; CKAP4 (BioGRID) [PMID 28611094]; CLIP1 (IntAct) [PMID 20195357]; CLPTM1L (BioGRID) [PMID 31182584]; CLTA (BioGRID) [PMID 31182584]; CLTB (BioGRID) [PMID 34079125]; CLTC (IntAct) [PMID 20195357]; CLU (IntAct) [PMID 20195357]; CMSS1 (BioGRID) [PMID 31182584]; CNBP (BioGRID) [PMID 28611094, 31182584]; CNIH4 (BioGRID) [PMID 31182584]; CNKSR1 (BioGRID) [PMID 31182584]; CNOT1 (BioGRID) [PMID 31182584]; CNOT8 (BioGRID) [PMID 31182584].
NR3C1 interacts with COL1A1 (BioGRID) [PMID 31182584]; COLEC10 (HPRD) [PMID 16236267]; COLGALT2 (BioGRID) [PMID 31182584]; COPS6 (BioGRID/HPRD) [PMID 12237292]; COQ8A (BioGRID) [PMID 31182584]; COX5A (BioGRID) [PMID 31182584]; COX5B (BioGRID) [PMID 31182584]; CPVL (BioGRID) [PMID 28611094, 31182584, 35124280]; CREB1 (BioGRID/HPRD) [PMID 7621901, 8449898, 20203101]; CREBBP (BioGRID) [PMID 9590696, 9649342, 20018896, 25511704, 31182584]; CRYL1 (BioGRID) [PMID 31182584]; CSMD2 (BioGRID) [PMID 31182584]; CSNK2A2 (BioGRID) [PMID 31182584]; CSPP1 (BioGRID) [PMID 31182584]; CSRP2 (BioGRID) [PMID 31182584]; CTNNAL1 (BioGRID) [PMID 31182584]; CTNNB1 (BioGRID) [PMID 33961781]; CTNND2 (BioGRID) [PMID 31182584]; CTSB (BioGRID) [PMID 28611094, 31182584]; CUL2 (IntAct) [PMID 20195357]; CUL3 (BioGRID) [PMID 35563538]; CUX1 (BioGRID) [PMID 31182584]; CWC15 (IntAct) [PMID 20195357]; CYB5B (BioGRID) [PMID 31182584, 33961781]; CYFIP1 (BioGRID) [PMID 31182584].
NR3C1 interacts with CYP51A1 (BioGRID) [PMID 35124280]; DAP3 (BioGRID/HPRD) [PMID 10903152, 12099703, 31182584]; DAPK1 (BioGRID) [PMID 27803151]; DAXX (BioGRID) [PMID 12595526, 14978255, 17081986]; DBT (BioGRID) [PMID 28611094]; DCAF12L2 (BioGRID) [PMID 31182584]; DCAF6 (BioGRID) [PMID 15784617, 36688959]; DCD (BioGRID) [PMID 35124280]; DCN (BioGRID) [PMID 31182584]; DCUN1D4 (BioGRID) [PMID 31182584]; DDHD1 (BioGRID) [PMID 31182584]; DDOST (BioGRID) [PMID 35124280]; DDX19A (BioGRID) [PMID 28611094]; DDX19B (BioGRID) [PMID 31182584]; DDX27 (BioGRID) [PMID 28611094]; DDX47 (BioGRID) [PMID 28611094]; DDX51 (BioGRID) [PMID 31182584]; DDX54 (BioGRID/HPRD) [PMID 12466272]; DERL1 (BioGRID) [PMID 31182584]; DERL2 (BioGRID) [PMID 31182584]; DHCR7 (BioGRID) [PMID 35124280]; DHX40 (BioGRID) [PMID 31182584]; DLAT (BioGRID) [PMID 35124280]; DLGAP5 (BioGRID) [PMID 31182584]; DLST (BioGRID) [PMID 28611094, 31182584].
NR3C1 interacts with DNAAF1 (BioGRID) [PMID 31182584]; DNAH11 (BioGRID) [PMID 31182584]; DNAH12 (BioGRID) [PMID 31182584]; DNAH2 (BioGRID) [PMID 31182584]; DNAH7 (BioGRID) [PMID 31182584]; DNAJA2 (BioGRID) [PMID 33957083]; DNAJB11 (BioGRID) [PMID 31182584]; DNAJC7 (BioGRID) [PMID 20661446]; DNM2 (BioGRID) [PMID 31182584]; DNMT3L (BioGRID) [PMID 24952347]; DOCK3 (BioGRID) [PMID 27803151]; DPF2 (BioGRID) [PMID 31182584]; DPY30 (BioGRID) [PMID 31182584]; DRP2 (BioGRID) [PMID 31182584]; DSG4 (BioGRID) [PMID 31182584]; DSN1 (BioGRID) [PMID 31182584]; DSP (BioGRID) [PMID 35124280]; DTD1 (BioGRID) [PMID 27803151]; DYDC1 (BioGRID) [PMID 31182584]; DYNC1I2 (HPRD) [PMID 11751894]; DYNC2H1 (BioGRID) [PMID 31182584]; DYNLT1 (BioGRID) [PMID 26638075]; ECD (BioGRID/HPRD) [PMID 9928932]; EEF1AKMT2 (BioGRID) [PMID 33961781]; EEF1G (BioGRID) [PMID 35124280].
NR3C1 interacts with EFHC2 (BioGRID) [PMID 27803151]; EGFR (IntAct/BioGRID) [PMID 24658140, 25402006, 31980649]; EHBP1L1 (BioGRID) [PMID 31182584]; EHMT1 (BioGRID) [PMID 31182584]; EHMT2 (DIP) [PMID 27339988]; EIF4A2 (IntAct) [PMID 20195357]; EIF5B (IntAct) [PMID 20195357]; ELAVL1 (DIP/BioGRID) [PMID 19322201, 27339988]; ELAVL2 (BioGRID) [PMID 31182584]; ELOA2 (BioGRID) [PMID 31182584]; ELOVL5 (BioGRID) [PMID 31182584]; ELP1 (BioGRID) [PMID 31182584]; ENTR1 (BioGRID) [PMID 28611094]; EP300 (BioGRID) [PMID 12208951, 17884810, 23125313, 31182584]; EPAS1 (BioGRID) [PMID 26825173]; EPB41L1 (BioGRID) [PMID 27803151]; EPB41L2 (IntAct) [PMID 20195357]; EPB41L3 (IntAct) [PMID 20195357]; EPHX1 (BioGRID) [PMID 35124280]; ERCC6L (BioGRID) [PMID 31182584]; ESF1 (BioGRID) [PMID 31182584]; ETFA (BioGRID) [PMID 31182584]; ETS1 (HPRD) [PMID 11279115]; ETS2 (BioGRID/HPRD) [PMID 11279115]; EXD3 (BioGRID) [PMID 31182584].
NR3C1 interacts with EXOC6 (BioGRID) [PMID 31182584]; FAF2 (BioGRID) [PMID 31182584]; FAM13A (HPRD) [PMID 12415108]; FAM149A (BioGRID) [PMID 31182584]; FAM161B (BioGRID) [PMID 27803151]; FARSB (BioGRID) [PMID 31182584]; FAT4 (BioGRID) [PMID 31182584]; FBF1 (BioGRID) [PMID 31182584]; FBRS (BioGRID) [PMID 31182584]; FBRSL1 (BioGRID) [PMID 31182584]; FBXW7 (BioGRID) [PMID 23228967]; FDFT1 (BioGRID) [PMID 31182584]; FECH (BioGRID) [PMID 31182584]; FER1L5 (BioGRID) [PMID 31182584]; FER1L6 (BioGRID) [PMID 31182584]; FGD5 (BioGRID) [PMID 31182584]; FHIP2B (BioGRID) [PMID 31182584]; FKBP4 (BioGRID/HPRD) [PMID 8341706, 11751894, 15004035, 16131566, 20661446]; FKBP5 (IntAct/BioGRID) [PMID 20661446, 25036637, 35271311]; FLCN (BioGRID) [PMID 31182584]; FLOT2 (BioGRID) [PMID 31182584]; FMR1 (BioGRID) [PMID 31182584]; FNBP1 (BioGRID) [PMID 31182584]; FNIP1 (BioGRID) [PMID 27353360]; FNIP2 (BioGRID) [PMID 27353360].
NR3C1 interacts with FOS (HPRD) [PMID 14522952]; FOXJ2 (IntAct/BioGRID) [PMID 25609649]; FOXJ3 (BioGRID) [PMID 31182584]; FOXL1 (IntAct/BioGRID) [PMID 25609649]; FTH1 (BIND/BioGRID) [PMID 15604093]; FXR2 (BioGRID) [PMID 31182584]; FYN (BioGRID/HPRD) [PMID 16888650]; G3BP2 (BioGRID) [PMID 31182584]; GADD45GIP1 (BioGRID) [PMID 31182584]; GALNT3 (BioGRID) [PMID 31182584]; GAPVD1 (BioGRID) [PMID 22863883]; GAR1 (BioGRID) [PMID 31182584]; GAS2L3 (BioGRID) [PMID 31182584]; GATAD2A (BioGRID) [PMID 31182584]; GCC2 (BioGRID) [PMID 31182584]; GDI1 (BioGRID) [PMID 31182584]; GFPT1 (BioGRID) [PMID 31182584]; GFPT2 (BioGRID) [PMID 31182584]; GGNBP2 (BioGRID) [PMID 31182584]; GLS (BioGRID) [PMID 31182584, 35124280]; GNB1 (BioGRID) [PMID 15955845]; GNB2 (BioGRID) [PMID 15955845]; GOLGA6L2 (BioGRID) [PMID 31182584]; GPAT3 (BioGRID) [PMID 31182584]; GPATCH11 (BioGRID) [PMID 31182584].
NR3C1 interacts with GPKOW (BioGRID) [PMID 31182584]; GPR89A (BioGRID) [PMID 31182584]; GPR89B (BioGRID) [PMID 31182584]; GRIP1 (IntAct/BioGRID/HPRD) [PMID 16362036, 16423881]; GRPEL2 (BioGRID) [PMID 31182584]; GSE1 (BioGRID) [PMID 28611094, 31182584]; GTF2H3 (BioGRID) [PMID 31182584]; GTF3C5 (BioGRID) [PMID 31182584]; GYS1 (BioGRID) [PMID 31182584]; H2AC14 (BioGRID) [PMID 35124280]; H2BC19P (BioGRID) [PMID 31182584]; H3C1 (BioGRID) [PMID 27803151]; H3C10 (BioGRID) [PMID 27803151]; H3C11 (BioGRID) [PMID 27803151]; H3C12 (BioGRID) [PMID 27803151]; H3C2 (BioGRID) [PMID 27803151]; H3C3 (BioGRID) [PMID 27803151]; H3C4 (BioGRID) [PMID 27803151]; H3C6 (BioGRID) [PMID 27803151]; H3C7 (BioGRID) [PMID 27803151]; H3C8 (BioGRID) [PMID 27803151]; H4C1 (BioGRID) [PMID 35124280]; H4C11 (BioGRID) [PMID 35124280]; H4C12 (BioGRID) [PMID 35124280]; H4C13 (BioGRID) [PMID 35124280].
NR3C1 interacts with H4C14 (BioGRID) [PMID 35124280]; H4C15 (BioGRID) [PMID 35124280]; H4C16 (BioGRID) [PMID 35124280]; H4C2 (BioGRID) [PMID 35124280]; H4C3 (BioGRID) [PMID 35124280]; H4C4 (BioGRID) [PMID 35124280]; H4C5 (BioGRID) [PMID 35124280]; H4C6 (BioGRID) [PMID 35124280]; H4C8 (BioGRID) [PMID 35124280]; H4C9 (BioGRID) [PMID 35124280]; HADHA (BioGRID) [PMID 35124280]; HADHB (BioGRID) [PMID 35124280]; HBB (BioGRID) [PMID 35124280]; HBEGF (BioGRID) [PMID 31182584]; HDAC1 (BioGRID) [PMID 15826950, 16762839, 21127047, 22863883]; HDAC2 (BioGRID) [PMID 10958685]; HDAC6 (BioGRID) [PMID 20018896]; HECTD3 (BioGRID) [PMID 31182584]; HELLS (BioGRID) [PMID 31182584]; HERC6 (BioGRID) [PMID 31182584]; HFM1 (BioGRID) [PMID 31182584]; HIGD1A (BioGRID) [PMID 31182584]; HIVEP1 (BioGRID) [PMID 31182584]; HLA-H (BioGRID) [PMID 35124280]; HM13 (BioGRID) [PMID 31182584].
NR3C1 interacts with HMGB1 (BioGRID) [PMID 9671457]; HMGB2 (BioGRID) [PMID 9671457]; HMOX2 (IntAct/BioGRID) [PMID 21900206]; HNF4A (BIND/IntAct) [PMID 14988562, 17978169]; HNRNPA1 (BIND/BioGRID) [PMID 15604093]; HNRNPCL2 (BioGRID) [PMID 33961781]; HNRNPD (BioGRID) [PMID 35124280]; HNRNPDL (BioGRID) [PMID 28611094]; HNRNPH3 (BioGRID) [PMID 28611094]; HNRNPR (BioGRID) [PMID 22863883]; HNRNPU (BioGRID/HPRD) [PMID 9353307]; HOMER3 (BioGRID) [PMID 31182584]; HORMAD1 (BioGRID) [PMID 31182584]; HOXA3 (BioGRID) [PMID 35124280]; HOXB1 (BioGRID) [PMID 12487626, 31182584]; HSD17B4 (BioGRID) [PMID 35124280]; HSDL2 (BioGRID) [PMID 31182584]; HSP90AA1 (IntAct/DIP/BioGRID/HPRD) [PMID 8089152, 8139547, 8621522, 8645634, 8898375, 9195923 and 21 more]; HSP90AB1 (BioGRID) [PMID 27803151, 35124280]; HSP90B1 (BioGRID) [PMID 35124280]; HSPA12B (BioGRID) [PMID 31182584]; HSPA1A (IntAct/BioGRID/HPRD) [PMID 9261129, 12093808, 24949977, 32687490]; HSPA1B (IntAct/BioGRID/HPRD) [PMID 9261129, 12093808, 24949977, 32687490]; HSPA4 (BioGRID) [PMID 15004035, 16131566, 35124280]; HSPA5 (BioGRID) [PMID 35124280].
NR3C1 interacts with HSPA7 (BioGRID) [PMID 12093808, 32687490]; HSPA8 (BioGRID) [PMID 33961781]; HSPA9 (BioGRID) [PMID 35124280]; HSPD1 (BioGRID) [PMID 10508170, 35124280]; HUS1 (BioGRID) [PMID 31182584]; HYOU1 (BioGRID) [PMID 35124280]; ICAM1 (BioGRID) [PMID 35124280]; IDE (BioGRID) [PMID 8051160, 31182584]; IDH3B (BioGRID) [PMID 31182584]; IDI1 (BioGRID) [PMID 31182584]; IFI35 (BioGRID) [PMID 31182584]; IFIT1 (BioGRID) [PMID 31182584]; IFNGR2 (HPRD) [PMID 8349631]; IGSF3 (BioGRID) [PMID 31182584]; IGSF5 (BioGRID) [PMID 31182584]; IL12B (IntAct) [PMID 25202013]; IL17RA (IntAct/BioGRID) [PMID 28514442]; IL17RD (BioGRID) [PMID 31182584]; IL1RAPL1 (BioGRID) [PMID 31182584]; IL22 (BioGRID) [PMID 31182584]; IMP3 (BioGRID) [PMID 31182584]; INTS13 (BioGRID) [PMID 31182584]; INTS3 (BioGRID) [PMID 31182584]; IPO7 (BioGRID) [PMID 31182584]; IPO9 (BioGRID) [PMID 31182584].
NR3C1 interacts with IRAK3 (BioGRID) [PMID 31182584]; IRF2BP1 (BioGRID) [PMID 31182584]; IRF2BP2 (BioGRID) [PMID 28611094, 31182584]; IRS2 (BioGRID) [PMID 31182584]; ITGA3 (BioGRID) [PMID 31182584]; ITGA5 (BioGRID) [PMID 31182584]; ITPA (BioGRID) [PMID 31182584]; ITPKB (BioGRID) [PMID 31182584]; ITPR3 (BioGRID) [PMID 31182584]; ITSN2 (BioGRID) [PMID 31182584]; JAGN1 (BioGRID) [PMID 31182584]; JCAD (BioGRID) [PMID 31182584]; JMJD1C (BioGRID) [PMID 28611094, 36613751]; JUN (BioGRID/HPRD) [PMID 8733011, 14522952, 33844457]; KARS1 (BioGRID) [PMID 28611094]; KAT5 (BioGRID) [PMID 11591700]; KCNMB2 (BioGRID) [PMID 31182584]; KDM1A (BioGRID) [PMID 28611094]; KDM2B (BioGRID) [PMID 31182584]; KDM3B (BioGRID) [PMID 31182584]; KDM5A (BIND/BioGRID/HPRD) [PMID 11358960]; KDM6A (BioGRID) [PMID 31182584]; KIAA0408 (IntAct) [PMID 20195357]; KIF16B (BioGRID) [PMID 31182584]; KIF7 (BioGRID) [PMID 31182584].
NR3C1 interacts with KLHL3 (BioGRID) [PMID 31182584]; KMT2A (IntAct) [PMID 20195357]; KMT2D (BioGRID) [PMID 28611094, 31182584, 32139118]; KNL1 (BioGRID) [PMID 31182584]; KPNA1 (BioGRID) [PMID 28611094, 31182584]; KRTCAP3 (BioGRID) [PMID 27803151]; KTN1 (IntAct/BioGRID) [PMID 20195357, 31182584]; LAMC1 (BioGRID) [PMID 31182584]; LANCL1 (BioGRID) [PMID 28611094, 31182584]; LARP7 (BioGRID) [PMID 22863883]; LCK (IntAct/BioGRID/HPRD) [PMID 16888650]; LCOR (BioGRID) [PMID 36613751]; LIG3 (BioGRID) [PMID 31182584]; LIN7C (BioGRID) [PMID 31182584]; LINC00299 (BioGRID) [PMID 31182584]; LMOD1 (BioGRID) [PMID 31182584]; LMOD2 (BioGRID) [PMID 31182584]; LPCAT1 (BioGRID) [PMID 31182584]; LPO (BioGRID) [PMID 31182584]; LPXN (BioGRID) [PMID 27803151]; LRIF1 (BioGRID) [PMID 17455211]; LRPPRC (BioGRID) [PMID 35124280]; LRR1 (BioGRID) [PMID 31182584]; LRRC10 (BioGRID) [PMID 31182584]; LRRC37A3 (BioGRID) [PMID 31182584].
NR3C1 interacts with LRRC41 (BioGRID) [PMID 31182584]; LRRC70 (BioGRID) [PMID 31182584]; LSS (BioGRID) [PMID 35124280]; LTV1 (BioGRID) [PMID 31182584]; LZTS1 (BioGRID) [PMID 31182584]; MACROH2A2 (BioGRID) [PMID 28611094, 31182584]; MAFF (IntAct/BioGRID) [PMID 20211142]; MAGEA11 (BioGRID) [PMID 21730049]; MAIP1 (BioGRID) [PMID 31182584]; MAML1 (BioGRID) [PMID 31182584]; MAML3 (BioGRID) [PMID 31182584]; MANBAL (BioGRID) [PMID 31182584]; MAP2K2 (BioGRID) [PMID 31182584]; MAP7D3 (BioGRID) [PMID 31182584]; MAPK1 (HPRD) [PMID 12351702, 16888650]; MAPK14 (HPRD) [PMID 16888650]; MAPK15 (HPRD) [PMID 16624805]; MAPK8 (HPRD) [PMID 12351702, 16888650]; MBOAT1 (IntAct/BioGRID) [PMID 26496610]; MBOAT7 (BioGRID) [PMID 31182584]; MC3R (BioGRID) [PMID 31182584]; MCF2L (BioGRID) [PMID 31182584]; MCM5 (BioGRID) [PMID 28611094]; MCRIP1 (BioGRID) [PMID 31182584]; MCRS1 (BioGRID) [PMID 31182584].
NR3C1 interacts with MDM2 (BioGRID/HPRD) [PMID 11562347]; MDN1 (BioGRID) [PMID 31182584]; MED1 (BioGRID) [PMID 10508170, 11266503, 28611094, 31182584]; MED14 (BioGRID/HPRD) [PMID 10508170]; MED15 (BioGRID) [PMID 31182584]; MED17 (BioGRID) [PMID 31182584]; MED20 (BioGRID) [PMID 34233190]; MED22 (BioGRID) [PMID 31182584]; MED25 (IntAct/BioGRID) [PMID 17641689]; MED8 (BioGRID) [PMID 31182584]; MEGF8 (BioGRID) [PMID 31182584]; MEPE (BioGRID) [PMID 31182584]; MIB1 (BioGRID) [PMID 31182584]; MLEC (BioGRID) [PMID 31182584]; MORC4 (BioGRID) [PMID 31182584]; MPDU1 (BioGRID) [PMID 31182584]; MPHOSPH10 (BioGRID) [PMID 31182584]; MRPL10 (BioGRID) [PMID 31182584]; MRPL12 (BioGRID) [PMID 31182584]; MRPL23 (BioGRID) [PMID 31182584]; MRPL28 (BioGRID) [PMID 31182584]; MRPL37 (BioGRID) [PMID 31182584]; MRPL41 (BioGRID) [PMID 31182584]; MRPS14 (BioGRID) [PMID 31182584]; MRPS2 (BioGRID) [PMID 31182584].
NR3C1 interacts with MRPS24 (BioGRID) [PMID 31182584]; MRPS25 (BioGRID) [PMID 31182584]; MRPS27 (BioGRID) [PMID 31182584]; MRPS35 (BioGRID) [PMID 31182584]; MRPS7 (BioGRID) [PMID 31182584]; MRPS9 (BioGRID) [PMID 31182584]; MRRF (BioGRID) [PMID 31182584]; MSX2 (IntAct/BioGRID) [PMID 20211142]; MTA2 (BioGRID) [PMID 22863883]; MTCL1 (BioGRID) [PMID 31182584]; MUC16 (BioGRID) [PMID 31182584]; MXRA5 (BioGRID) [PMID 31182584]; MYBL2 (BioGRID) [PMID 31182584]; MYEF2 (BioGRID) [PMID 31182584]; MYH2 (BioGRID) [PMID 31182584]; MYO1D (BioGRID) [PMID 31182584]; MYO6 (BioGRID) [PMID 31182584]; MYO7A (BioGRID) [PMID 31182584]; NAA40 (BioGRID) [PMID 33916271]; NACC1 (BioGRID) [PMID 31182584]; NAP1L3 (BioGRID) [PMID 31182584]; NARS2 (BioGRID) [PMID 31182584]; NBEA (BioGRID) [PMID 31182584]; NBN (BioGRID) [PMID 31182584]; NBPF15 (BioGRID) [PMID 31182584].